Organism: Mus musculus
Source: miEAA, GO Annotations indirect mature

microRNAs (43):
mmu-miR-23a-3p mmu-miR-495-3p mmu-miR-340-5p mmu-miR-146a-5p mmu-miR-139-5p mmu-miR-125b-1-3p mmu-miR-301b-3p mmu-miR-34a-3p mmu-miR-466i-5p mmu-miR-27a-3p mmu-miR-15a-5p mmu-miR-199a-5p mmu-miR-140-5p mmu-miR-141-3p mmu-miR-425-5p mmu-miR-30e-5p mmu-miR-200a-3p mmu-miR-145a-5p mmu-miR-23b-3p mmu-miR-146a-3p mmu-miR-17-5p mmu-miR-297a-5p mmu-miR-122-5p mmu-miR-503-5p mmu-miR-380-3p
mmu-miR-451a mmu-miR-19b-3p mmu-miR-181a-5p mmu-miR-26a-5p mmu-miR-31-5p mmu-miR-1192 mmu-miR-2136 mmu-miR-466d-5p mmu-miR-541-5p mmu-miR-324-3p mmu-miR-466k mmu-miR-335-3p mmu-let-7b-5p mmu-miR-34c-5p mmu-miR-34a-5p mmu-miR-133a-5p mmu-miR-146b-5p mmu-miR-466l-5p

microRNA set: ventricular trabecula myocardium morphogenesis (GO:0003222)
